positive regulation of autophagy
Saccharomyces cerevisiae S288C, Gene Ontology annotations

Any process that activates, maintains or increases the rate of autophagy. Autophagy is the process in which cells digest parts of their own cytoplasm.

Identifier: GO:0010508
Parent terms: is a positive regulation of catabolic process; is a regulation of autophagy
Regulates: positively regulates autophagy
Child terms with annotated genes: positive regulation of macroautophagy (24)
Aspect: biological process
Evidence codes: IBA biological aspect of ancestor; IDA direct assay; IEA electronic annotation; IGI genetic interaction; IMP mutant phenotype

Genes annotated directly (14):
- ATG13 (serine/threonine protein kinase regulatory subunit ATG13): involved in, IDA PMID:27404361; IMP PMID:27404361; IDA PMID:31352862
- CCL1 (TFIIH complex kinase subunit CCL1): involved in, IMP (part of cellular response to nitrogen starvation) PMID:26567215
- CDC14 (phosphoprotein phosphatase CDC14): involved in, IDA (part of meiotic nuclear division) PMID:35238874
- IML1 (GTPase-activating protein IML1): involved in, IMP (part of cellular response to nitrogen starvation) PMID:25046117; IBA
- KIN28 (TFIIH complex serine/threonine-protein kinase subunit KIN28): involved in, IMP (part of cellular response to nitrogen starvation) PMID:26567215
- NPR2 (nitrogen permease regulating protein NPR2): involved in, IGI with GTR2 (part of cellular response to nitrogen starvation) PMID:25046117; IGI with GTR1 (part of cellular response to nitrogen starvation) PMID:25046117; IMP (part of cellular response to nitrogen starvation) PMID:25046117
- NPR3 (Npr3p): involved in, IGI with GTR2 (part of cellular response to nitrogen starvation) PMID:25046117; IGI with GTR1 (part of cellular response to nitrogen starvation) PMID:25046117; IMP (part of cellular response to nitrogen starvation) PMID:25046117; IBA
- PTC2 (type 2C protein phosphatase PTC2): involved in, IMP PMID:30655342; IEA
- PTC3 (type 2C protein phosphatase PTC3): involved in, IMP PMID:30655342; IEA
- RGD1 (GTPase-activating protein RGD1): acts upstream of or within, IMP (part of cellular response to nitrogen starvation) PMID:40365021
- RIM15 (protein kinase RIM15): involved in, IGI with RPH1 (part of cellular response to nitrogen starvation) PMID:25660547; IMP (part of cellular response to nitrogen starvation) PMID:25660547
- SPT5 (transcription elongation factor SPT5): involved in, IDA PMID:31462158
- TPS2 (trehalose-phosphatase TPS2): involved in, IMP (part of cellular response to nitrogen starvation) PMID:32240040
- WHI5 (transcriptional repressor WHI5): acts upstream of or within, IMP (part of cellular response to nitrogen starvation) PMID:40365021

Further genes annotated to more specific terms (23):
ATG11 ATG17 ATG23 CDC55 CHO1 CLG1 EPL1 ESA1 FAR11 PBS2 PCL1 PHO85 PIK1 PPH21 PPH22 RPD3 RTC1 RTS1 SNF1 TRS33 VPS51 VPS52 YVH1
